microRNA set: regulation of postsynaptic membrane potential
Species: Mus musculus
Database: miEAA, miRPathDB GO Biological process mature

microRNAs (2):
- mmu-miR-142a-5p
- mmu-miR-186-5p
